Term: ICD10:C8
Species: Homo sapiens
Database: DISEASES (Jensen lab), knowledge channel; confidence from 1 to 5

Genes annotated directly (6):
- ACTG1 (actin gamma 1): confidence 2, AmyCo
- KRT1 (keratin 1): confidence 3, AmyCo | confidence 4, AmyCo
- KRT5 (keratin 5): confidence 3, AmyCo | confidence 4, AmyCo
- LGALS7 (galectin 7): confidence 2, AmyCo
- ACTB (actin beta): confidence 2, AmyCo
- KRT14 (keratin 14): confidence 3, AmyCo | confidence 4, AmyCo

Genes annotated directly: confidence 4, UniProtKB-KW (263):
LMO2, SEC31A, FOXO4, CHD5, MECOM, ARHGAP26, SPECC1, PCM1, CEACAM6, PICALM, PLAG1, KDSR, TPM3, SPI1, TOP1, AXL, SIRT4, CEACAM5, CSF1R, ETV6, ING4, SUFU, BAX, DEK, LHX4,
MCF2, AMBRA1, URI1, ETS1, PAX3, MERTK, CCNL1, TCHP, CRK, NKX3-1, NCKIPSD, PTCH1, MFHAS1, FGF6, FGF4, CDT1, YAP1, HCK, VHL, ING1, NTRK1, GAS7, HLF, PATZ1, BTG1,
USP6, WDR11, SSX2, MLLT1, LYL1, MTCP1, ZMYND11, PYCARD, FOXO3, NFKB2, RRAS2, ENTPD5, TAF15, BCAS3, SACK1D, CMC4, FYN, PIM2, MSH2, NF2, ECT2, ARHGEF5, CAVIN3, KAT6A, BMI1,
ASPSCR1, GSDME, NEURL1, FYRD1, GFI1B, TAL1, USP4, WNT1, CTCF, CCDC6, TCTA, LETMD1, DCUN1D1, DAB2, AGR2, WNT3, TRIM37, APC, TAL2, PAF1, FRK, PRKCD, HOXA9, MOS, GLI1,
PHB1, TFE3, AKAP13, HMGA2, MLLT11, FRAT1, FAM3C, TPR, RASSF5, TNFRSF17, RAB8A, RNF213, AKIP1, PARK7, TRIM24, CCAR2, PRKCI, BCL2, PIM1, PDGFRB, KCTD21, MRTFA, BCL10, BRMS1, NCOA1,
NSD3, PDGFD, MLH1, EPS15, GPS2, HOPX, HIC1, DDIT3, SET, TBC1D3, LGR6, PRC1, FOXO1, AXIN1, BANP, TCF3, SACK1A, CYLD, AGAP2, C10orf90, WWTR1, TRIM27, XBP1, NCOA4, AFF1,
RECK, DNAJC27, YES1, TP73, PNN, RARB, TSC2, PIM3, STYK1, MLLT10, DOCK4, PRCC, MAFB, EVI2A, TFG, AKT2, CSNK2A3, AFDN, NSD2, GMPS, LCK, REL, KIF20B, OLIG2, VAV1,
MLLT6, KCTD6, NUP214, SETD2, PRKCA, FSTL3, FER, SS18, SUZ12, CREB3L2, PAX5, FES, FGR, BCL9, TCL1B, SRC, NPRL2, BRD7, CCN4, MCF2L, TXNIP, MLLT3, MAS1, ARHGEF12, NSD1,
SIRT6, FCGR2B, SACK1B, LIMD1, CBL, MCC, CDKN1B, SSX2B, PTTG1, DDX6, SH3GL1, XAF1, RBMX, ETS2, EVI2B, BRCC3, PTTG2, SSX1, LYN, SKI, POU2AF1, JAZF1, DCC, PDCD4, TLX1,
DAB2IP, KCTD11, ELL, RHOA, ZFYVE19, NET1, IL2, MYC, AURKA, NDRG2, CARS1, HIF3A, ZMYND8, TCL1A, BCL6, BCAS4, JUN, RBM15, FGF3, ZBTB7C, STIL, WWOX, LIN9, ELF4, TFPT,
AFF4, BUB1B, BCL3, PAX7, ZNF320, ZNF521, FOS, SALL4, MYB, FGF5, PBX1, NR4A3, RUFY3

Genes annotated directly: confidence 5, MedlinePlus (145):
- MPL (MPL proto-oncogene, thrombopoietin receptor)
- KITLG (KIT ligand)
- CXCR4 (C-X-C motif chemokine receptor 4)
- STAT5B (signal transducer and activator of transcription 5B)
- PRKN (parkin RBR E3 ubiquitin protein ligase)
- ERBB2 (erb-b2 receptor tyrosine kinase 2)
- DDR2 (discoidin domain receptor tyrosine kinase 2)
- ABCA3 (ATP binding cassette subfamily A member 3)
- LIG4 (DNA ligase 4)
- POU6F2 (POU class 6 homeobox 2)
- CDK10 (cyclin dependent kinase 10)
- SMAD4 (SMAD family member 4)
- SLC45A2 (solute carrier family 45 member 2)
- SLC2A4 (solute carrier family 2 member 4)
- CDK4 (cyclin dependent kinase 4)
- TOX3 (TOX high mobility group box family member 3)
- ETV4 (ETS variant transcription factor 4)
- RAC1 (Rac family small GTPase 1)
- TYRP1 (tyrosinase related protein 1)
- RNASEL (ribonuclease L)
- KLF6 (KLF transcription factor 6)
- PLA2G6 (phospholipase A2 group VI)
- PIGU (phosphatidylinositol glycan anchor biosynthesis class U)
- SRD5A2 (steroid 5 alpha-reductase 2)
- IDH2 (isocitrate dehydrogenase (NADP(+)) 2)
- RHOB (ras homolog family member B)
- SPTAN1 (spectrin alpha, non-erythrocytic 1)
- MTAP (methylthioadenosine phosphorylase)
- ROBO2 (roundabout guidance receptor 2)
- ASIP (agouti signaling protein)
- HNF1B (HNF1 homeobox B)
- IRF4 (interferon regulatory factor 4)
- PHOX2B (paired like homeobox 2B)
- RNF43 (ring finger protein 43)
- SMARCA4 (SWI/SNF related BAF chromatin remodeling complex subunit ATPase 4)
- MSR1 (macrophage scavenger receptor 1)
- OPCML (opioid binding protein/cell adhesion molecule like)
- THPO (thrombopoietin)
- ZFHX3 (zinc finger homeobox 3)
- HERC2 (HECT and RLD domain containing E3 ubiquitin protein ligase 2)
- NRG1 (neuregulin 1)
- PCDHA13 (protocadherin alpha 13)
- XRCC3 (X-ray repair cross complementing 3)
- KIF1B (kinesin family member 1B)
- CDK6 (cyclin dependent kinase 6)
- MRE11 (MRE11 double strand break repair nuclease)
- MC1R (melanocortin 1 receptor)
- CCNE1 (cyclin E1)
- LAMA2 (laminin subunit alpha 2)
- KDM6A (lysine demethylase 6A)
- GNMT (glycine N-methyltransferase)
- STIM1 (stromal interaction molecule 1)
- COL1A1 (collagen type I alpha 1 chain)
- TPCN2 (two pore segment channel 2)
- STAG2 (STAG2 cohesin complex component)
- TERT (telomerase reverse transcriptase)
- TBXT (T-box transcription factor T)
- KMT2B (lysine methyltransferase 2B)
- BARD1 (BRCA1 associated RING domain 1)
- MYD88 (MYD88 innate immune signal transduction adaptor)
- PEG3 (paternally expressed 3)
- POT1 (protection of telomeres 1)
- ELF3 (E74 like ETS transcription factor 3)
- PCNT (pericentrin)
- MITF (melanocyte inducing transcription factor)
- DGCR8 (DGCR8 microprocessor complex subunit)
- REST (RE1 silencing transcription factor)
- AARS1 (alanyl-tRNA synthetase 1)
- RB1 (RB transcriptional corepressor 1)
- CDH1 (cadherin 1)
- HOXB13 (homeobox B13)
- CD82 (CD82 molecule)
- RAD51C (RAD51 paralog C)
- FGFR4 (fibroblast growth factor receptor 4)
- NDC80 (NDC80 kinetochore complex component)
- H19 (H19 imprinted maternally expressed transcript)
- PTPN3 (protein tyrosine phosphatase non-receptor type 3)
- BRIP1 (BRCA1 interacting DNA helicase 1)
- NBN (nibrin)
- OCA2 (OCA2 melanosomal transmembrane protein)
- ATM (ATM serine/threonine kinase)
- DLEC1 (DLEC1 cilia and flagella associated protein)
- FIP1L1 (factor interacting with PAPOLA and CPSF1)
- SDHD (succinate dehydrogenase complex subunit D)
- CALR (calreticulin)
- EZH2 (enhancer of zeste 2 polycomb repressive complex 2 subunit)
- IGF2 (insulin like growth factor 2)
- FEV (FEV transcription factor, ETS family member)
- CTLA4 (cytotoxic T-lymphocyte associated protein 4)
- FAT1 (FAT atypical cadherin 1)
- KEAP1 (kelch like ECH associated protein 1)
- CYP19A1 (cytochrome P450 family 19 subfamily A member 1)
- ORAI1 (ORAI calcium release-activated calcium modulator 1)
- XRCC2 (X-ray repair cross complementing 2)
- SDHB (succinate dehydrogenase complex iron sulfur subunit B)
- SDHC (succinate dehydrogenase complex subunit C)
- CDKN1A (cyclin dependent kinase inhibitor 1A)
- RAD51 (RAD51 recombinase)
- EP300 (EP300 lysine acetyltransferase)
- FGFR3 (fibroblast growth factor receptor 3)
- LRP2 (LDL receptor related protein 2)
- PLXNB1 (plexin B1)
- PPP2R1B (protein phosphatase 2 scaffold subunit Abeta)
- MX2 (MX dynamin like GTPase 2)
- CTNNB1 (catenin beta 1)
- CREBBP (CREB binding lysine acetyltransferase)
- ABCB7 (ATP binding cassette subfamily B member 7)
- CTNNA1 (catenin alpha 1)
- NOTCH1 (notch receptor 1)
- CASP8 (caspase 8)
- MAP3K1 (mitogen-activated protein kinase kinase kinase 1)
- AAMP (angio associated migratory cell protein)
- ERBB3 (erb-b2 receptor tyrosine kinase 3)
- AADAC (arylacetamide deacetylase)
- MYH7B (myosin heavy chain 7B)
- RADIL (Rap associating with DIL domain)
- IDH1 (isocitrate dehydrogenase (NADP(+)) 1)
- RAD51D (RAD51 paralog D)
- STAT3 (signal transducer and activator of transcription 3)
- MAP2K1 (mitogen-activated protein kinase kinase 1)
- RAD50 (RAD50 double strand break repair protein)
- RIT1 (Ras like without CAAX 1)
- SDHA (succinate dehydrogenase complex flavoprotein subunit A)
- BAP1 (BRCA1 associated deubiquitinase 1)
- AMER1 (APC membrane recruitment protein 1)
- ITGA6 (integrin subunit alpha 6)
- PWWP3A (PWWP domain containing 3A, DNA repair factor)
- KMT2D (lysine methyltransferase 2D)
- AANAT (aralkylamine N-acetyltransferase)
- MED12 (mediator complex subunit 12)
- TYR (tyrosinase)
- KMT2C (lysine methyltransferase 2C)
- TGFBR1 (transforming growth factor beta receptor 1)
- FCRL4 (Fc receptor like 4)
- STK11 (serine/threonine kinase 11)
- ARID1A (AT-rich interaction domain 1A)
- EGF (epidermal growth factor)
- AR (androgen receptor)
- WRN (WRN RecQ like helicase)
- NUMA1 (nuclear mitotic apparatus protein 1)
- LSP1 (lymphocyte specific protein 1)
- EHBP1 (EH domain binding protein 1)
- DROSHA (drosha ribonuclease III)
- MSMB (microseminoprotein beta)
- MAD1L1 (mitotic arrest deficient 1 like 1)

Genes annotated directly: confidence 5, MedlinePlus | confidence 4, UniProtKB-KW (61):
ABL1, AKT1, ALK, ARAF, BCR, BRAF, BRCA1, BRCA2, CBFB, CCND1, CDC73, CDKN2A, CHEK2, EGFR, ELAC2, EPHB2, ERG, ETV1, EWSR1, FGFR2, FLI1, FLT3, FUS, GNAS, HRAS,
IRF1, JAK2, KIT, KMT2A, KRAS, LMO1, MAF, MAP3K8, MDM2, MET, MXI1, MYCN, MYH11, NF1, NPM1, NRAS, PALB2, PBRM1, PDGFB, PDGFRA, PIK3CA, PML, PTEN, RAF1, RARA,
RASSF1, RET, ROS1, RUNX1, RUNX1T1, SMARCB1, TET2, TP53, TSC1, WT1, ZBTB16

Genes annotated directly: confidence 4, AmyCo (8):
- SAA2 (serum amyloid A2)
- CHGB (chromogranin B)
- APOE (apolipoprotein E)
- APOA4 (apolipoprotein A4)
- SAA1 (serum amyloid A1)
- APCS (amyloid P component, serum)
- CALCA (calcitonin related polypeptide alpha)
- CALCB (calcitonin related polypeptide beta)
